ATP-dependent protein-DNA unloader activity (GO:0140083)
Homo sapiens, miEAA, GO Annotations indirect mature

microRNAs (16):
hsa-miR-4446-5p, hsa-miR-8063, hsa-miR-3675-3p, hsa-miR-20a-3p, hsa-miR-3679-3p, hsa-miR-193b-3p, hsa-miR-1306-5p, hsa-miR-148a-3p, hsa-miR-2355-5p, hsa-miR-329-3p, hsa-miR-323b-3p, hsa-miR-603, hsa-miR-3941, hsa-miR-8485, hsa-miR-6793-3p, hsa-miR-362-3p
